Organism: Homo sapiens
Source: Harmonizome dataset ENCODE Transcription Factor Binding Site Profiles
Set type: transcription factor binding site profile
Association: gene-transcription factor binding site profile associations by binding of transcription factor near transcription start site of gene in cell line
Measurement: transcription factor DNA-binding by ChIP-seq

Genes (1724):
BLTP2, ADAM33, SGCE, PCOLCE, COL27A1, TPH2, MIR3925, SS18, CBLN3, LOC63930, KCNQ1OT1, LOC440028, SLC39A3, KCNC1, ZNF460, SNRPB, ZNF282, RFC1, FBP1, CLIP2, DCAF5, PHF7, GPR158, IFT38, FSCN1,
EFL1, SPON2, DCHS1, MISP, ATP5ME, METRN, CNBP, CLDN2, ANKRD13B, ZNF280D, CRH, NEMF, LOXL3, BUD13, ALG10B, TMEM181, MZB1, SLC60A2, AMFR, AANAT, LOC256880, SCRN3, SCD, GPR180, SCARF1,
PCBD1, TMEM184A, SLCO3A1, PLAU, DYRK1A, LCORL, PRPSAP2, EPHA10, MOB3A, TPRA1, UNC13A, IFT56, TMX3, ABCG2, RNF11, FSTL3, MIR132, TSPAN33, TMEM92, BEND7, NCAM2, EME2, DUT, RANBP3, RETREG3,
HSP90AB1, SNAP25, LINC00102, GOT1, LRRC25, CYP2U1, VAT1, RESP18, MIR143, SH3BP2, MKNK2, NBEAL2, PDLIM7, BCL9L, KIF2C, NUDT21, PDIA4, PRKAR1B, RRS1, RNPEPL1, MED9, IDH1, DDX11L2, TRIM25, CLPP,
SNX18, NPDC1, GTPBP3, ZNF850, OPA3, INO80C, BLOC1S5-TXNDC5, RPL26, ABCA15P, GRIA2, GRM4, WRN, AHCY, FXYD5, CTPS1, RNF217-AS1, ZFHX2, TOMM5, TM7SF2, MIR658, NRXN2, RCBTB1, CHGA, ZMIZ1, SCRT2,
MIR4472-2, EIF4E2, AP3D1, LBX2, GSDME, ZNF184, ACTL6B, ACAD10, CHRNB2, KRTCAP2, ACOT7, FOS, INSM2, XYLT1, FOXP4, SIRAL2, IFITM10, PRKG1, PRMT8, MICAL1, LOC100128398, PCNA-AS1, CYB5R4, MIR545, ZNF335,
RABEP1, ALG10, FLVCR1-DT, KANSL3, NPAS4, ARPC1B, MIR596, CEACAM19, FAM234B, ARL2-SNX15, LRRC37A3, NMI, SYN1, RTP3, TMEM132A, ASF1B, MGAT5, ZNF646, DAB2IP, IFT140, NMBR, CCDC121, LHFPL5, MIR3185, ABCA7,
SH2D6, MIR4696, CBX2, HSPB2, CUX1, CYREN, ANP32A, ZNF321P, ADAMTSL5, TRIB3, PPARA, TRAPPC8, MIR3170, BTF3L4, LOC100505666, RASL12, MRPL38, CASZ1, GPR17, VPS4B, KLLN, INHBB, IL6R, HINT2, ARL2,
MIER2, P2RX5-TAX1BP3, DENND10P1, ABCB6, ZNF417, EMID1, SQSTM1, TMEM51-AS1, DDX46, RRM2B, KIAA0232, ATF3, DNAJC5, THEMIS2, ANKRD24, GRM1, MMD, MIR4674, ANKLE2, CD99P1, CDK5RAP1, CYTH4, GRHL1, PGRMC2, DRG2,
RNF213, LOC100130872, MOAP1, COLGALT1, IRAG1, RBPJL, PTMA, TMTC1, ZNF367, TBC1D2, CR1L, PRLHR, SCT, RPL18, ACTN3, EFR3A, MOB3C, C17orf67, METTL2A, TFB1M, IL21R, UNC13B, KIF1B, COQ7, PSTK,
ZNF234, PHLDA3, JAM3, PGPEP1, SGPL1, MIR3190, IFT88, RREB1, DECR2, MYL12A, GABARAPL2, TSEN54, IFT20, STX1A, KDF1, FOXL1, LOC286190, ASPHD1, NHLRC1, MIR212, RNF123, MYPOP, TACR1, TAF3, STAT3,
NUP62, YIF1A, EFNB2, TRERF1, KRTAP2-1, SPNS2, GRAMD1A, GPR146, ESAM, RHBDF1, ZNF767P, THOC1, TIMM21, CIRSR, TMEM222, VPS13C, TCEANC, KCTD21, CAMKV, SEZ6L2, H1-0, INTS15, ABL1, NEUROD4, NHP2,
RIN2, PAK4, BICDL1, DKFZP434A062, FERMT3, DIRAS1, CTSD, URGCP, KPNB1, SPRYD3, SERPINA3, REPIN1, NDUFAF1, CTNNB1, NAT9, OSMR, RNF10, TIMM17A, LDB3, SLC35E4, FGB, PEAR1, STK10, MVP, P2RX5,
RPS6KL1, ACACA, DENND10, ROBO4, NMS, UBE2A, GPR78, GCNT1, SSC5D, ADORA3, AGA, DHTKD1, SMDT1, CEP68, AFG2B, DRAM1, MIB1, ZFP82, DPP7, LXN, TUFM, MXI1, PREP, CDK2AP1, CREBBP,
INMT-MINDY4, PTDSS2, CARD9, ARHGAP22, FIBIN, ATP6V1G2, FAM167B, CELF6, SNN, PITX3, TRAPPC6A, CHD1L, CPNE4, CCNE1, MSANTD3-TMEFF1, SMARCC1, NXNL2, DCLK2, GPT2, MIR484, CPA4, MCEE, RBAK, ARHGAP23, PCM1,
RO60, YTHDF1, IGFBP6, HSPB8, ZNF169, AEBP1, ZDHHC12, GYPC, ITIH4, SUCLA2, GLRB, NTNG2, H4C11, MT2A, EIF2AK4, UBA6, RNF112, TRAPPC4, MIR3656, EIF5A2, KCNJ11, FARP1, MIR374A, C18orf63, ANXA11,
SLC9D1, MATCAP1, NAGS, HSPB2-C11orf52, ADPRS, DOCK9, TECPR2, ZNF446, UCK1, SVOP, AP5S1, GRIN3B, PHYHD1, PHF21A, ZNF155, TRIM28, PATZ1, SPRED1, SSBP2, MAGEF1, RGMB, ESS2, NRXN1, ICAM5, HNRNPL,
NLRP14, PDS5B, ADGRB2, MIR1915, B3GLCT, SAE1, MIR1538, N4BP3, AUP1, SULT1C4, GGTA1P, DNAJC25, GAN, MFAP1, ATP6V1G1, BEND3, KIAA0319, C1QTNF9B, VPS37C, RUNX3, SGMS1, GOLT1A, SORCS2, MIR548J, MIR2861,
PDLIM2, RASGRP1, NECTIN2, PRKACA, SLC2A13, ADAMTS2, RAC1, GPAA1, TTC38, CDK2AP2, SORT1, PRDM8, CROCC, CACNG3, GPR39, LCN8, GNG11, PCNX2, TTC4, CTDSP1, MIR3615, PTPRN, TNFAIP1, ZNF354A, C9orf163,
CCT6A3P, SFMBT1, GPX4, ALDH7A1, SAT1, CPNE2, PRRT4, SBNO2, MIR155, APOA5, GINM1, SGCD, SLC7A14, HCRT, TMEM80, DCUN1D2, CLYBL, C19orf25, ANKRD10, ABCA3, ARF5, NUP133, DGKI, TCAIM, PKIA,
VPS37B, F2RL1, CA11, MCM7, DNAAF2, LOC100130417, MOB3B, SLC45A4, FGD2, DYNLRB2, FAM8A1, DRD3, SLC25A4, EI24, CRYM, AP2A2, BRAP, NAPG, ABL2, APOBEC3B, STIP1, CYB5B, RPS14, ZNF414, PPP1R14B,
TXNDC12, MAN2A1, SLC25A20, CRYAB, GPR155, ENTPD6, SLC16A3, TSPAN31, TIMM10, DDX51, ABCA17P, BFSP1, CCL2, ZNF503-AS2, FXN, RCCD1, RPS6KA4, ZMYND15, NUDT8, EML5, GSTP1, MIR3191, MYEOV, RAMP1, RIN1,
DRC12, SRF, INKA1, ANKRD54, NEDD4, SNORA50C, STPG1, BACH2, RBAK-RBAKDN, POLM, GAMT, ITGB7, CARD16, TUBGCP3, MCUB, RNF126, LAMB2, UBE2L6, PTENP1, GBA1, SST, RALGPS1, RELB, LOC339529, SLC37A2,
SAMD11, WBP4, GPSM1, GORASP2, ZNF768, PPFIA3, DEAF1, MYO18A, MINK1, LOC100507373, ZNF287, SRPK2, NLRC5, H2AC25, CTXN2, SPECC1, LIN28A, EP400P1, TOMM40, MMP24, PYGL, TMEM179B, RGS2, ZNF233, PYY,
PHPT1, HOOK2, LAGE3, LRRC1, ALDH16A1, DIAPH2, TBL1X, ZNF395, BCL3, PHLDB3, NGF, CYFIP1, POPDC3, PRUNE2, SPOCD1, DSTN, TIGD1, SPTAN1, TRIM65, NRARP, RCOR2, SMIM24, SCN8A, ASF1A, KLHL7,
SIRPA, HDAC11, LGALS1, GSX1, YDJC, CEP70, FKBP1A, FLT3LG, SGSM1, MIR1224, MEAK7, C20orf96, TOP6BL, TP53BP2, TPST2, ZDHHC24, GALNT10, ALDH3A2, HIBCH, PCMTD2, PWWP2A, PRR5L, UCP2, GATM, ID4,
IL7R, PC, IP6K1, ABHD2, CHST12, RHOG, VPS36, CDT1, HSPA12A, PDGFRB, RIN3, ZBTB14, KISS1R, HPCA, SCG3, PTPN18, ELOVL5, H2BC26, PCDH7, RBM15B, INPP5E, ZXDC, KCNS2, TPGS2, SEZ6,
IFNGR2, SLC6A5, CLEC9A, H2AZ1, PRAC2, KANK2, PMAIP1, MIR4497, TCEA1, SCRIB, MYH9, ACOX3, TRABD, SNORD1B, LOC145783, TRMT61A, JADE3, ALKBH2, NPPB, TTC13, FGFRL1, TMCO4, TRMT44, RGS7, PITPNM1,
MAFG, NLRP1, MAML3, TLE5, PDPK1, SFN, SEC14L5, CXCL16, RRAGC, CD151, SH3GL1, RUSC1-AS1, CLCC1, RGS17, TIGAR, FZD9, TSPO, LANCL1, SMAP2, SNORD1A, GALNT9, MIR4513, WDR17, MIR639, MIR298,
GPRIN1, RFX1, PSAT1, MIR4434, KRTAP1-5, PDCL3, FBXO10, KDSR, SBDS, MBD1, MICAL2, DUSP7, NOC4L, SH2D2A, PYGM, TSPAN5, MIR4440, TMEM51, CKB, KIAA1755, ZNF611, ZDHHC8BP, ZC3H12C, REXO4, FBXW5,
FBN2, HES6, MICALL2, GOLGA7, POU4F2, SH2D7, ANO8, ANAPC15, NOTCH1, SUN1, TTC9B, NMRK1, SPATA4, BCL7B, ST6GALNAC6, VSTM4, AGXT2, TRIP10, USP31, SCG2, PPP2R5D, TRIB1, ZNF461, VPS37D, MBTPS2,
OSTF1, ADAMTS10, DOCK7, MAFG-AS1, TTBK1, PITPNM3, PRICKLE4, LOC100505782, MYOCD, SLC22A23, TRPC1, SPEN, GAL, NHERF1, CINP, SRRM3, IGFN1, KPNA3, TRAPPC9, CHGB, SLC25A51, ABCB8, CAAP1, LAG3, CELSR3,
HELZ2, CT62, CHIC2, DTNBP1, RASGEF1C, MST1, CDH2, WNT9A, CXorf58, UQCR11, TAF5L, GIPC1, GLRA1, NAA40, TCF12, CBX4, PCDH1, GXYLT1, PRKCI, SMOC1, TUBG1, CAGE1, CALR, NME3, ST6GALNAC4,
OSBPL7, GTF2IRD1, NTSR2, SARM1, ZBTB43, MIR583, MIR4757, COLEC12, TYMS, ZNF214, UBE2D4, DPP3, HPS1, LOC100128288, EHBP1L1, RWDD3, MEX3B, EFNA4, ARID3A, H1-1, USPL1, POLR2D, C7orf57, ST8SIA3, TEX261,
ZNF142, NACAD, LRP4, CNIH2, MTERF4, FANCA, DISP2, SH3PXD2B, LIN7B, LOC730668, C11orf68, PIN1, TMEM105, GAST, GRK5, LNPEP, ASAP2, CCDC159, EEF2K, AIMP2, MIR3960, TMT1B, ZNF500, MRGPRF, INSR,
PUSL1, PNPLA6, VWCE, ZNF555, KLF11, RAB14, BLOC1S5, RRM2, MPHOSPH10, LOC653653, AP3S2, MRPL34, HRCT1, MAPK11, CCDC88A, DNAJC25-GNG10, FLNC, ITGB2, TMEFF2, RAB37, NXPH3, RIOK1, SLC7A5P2, PCSK1, MAPK10,
TKT, RAB3B, HEATR3, EARS2, LOC100132352, PODXL2, SCRT1, FHIP1A, SEC31B, CD58, LOC100289650, SYNJ1, GAA, SYT14, SECISBP2L, HNRNPLL, GAS2L1, MIR3936, FGF18, UNC93B1, MMP15, EEIG2, SAMD1, DYNC2I1, ARHGEF11,
GDF11, NDE1, MMP17, RILP, UBXN2B, TDRKH, APBB1, PRMT1, ALCAM, NUS1, PLPP3, KLHL22, CALCOCO2, MIR1257, ZNF468, XPR1, AHSG, SCARNA27, MIR760, WTIP, RHBDL1, LINGO3, FRAT1, TMEM106C, UNC80,
MIR1915HG, FGFBP3, EHD1, COMT, FBXO15, VWC2L, PPIA, NUPR1, PURG, FAF1, LONP2, LOC644961, WDR7, CLU, TWSG1, MIR3975, RPL18A, CPLX1, AP2S1, RIMS2, ANK1, DDX11, YTHDC2, SLC43A3, CCR10,
EXOSC6, PCTP, VWA5B2, PLIN3, PSMD9, LYPD1, PARP1, CFAP20, PCCB, AP3B2, PRR5-ARHGAP8, PDE8A, SIRT6, LOC113230, AFTPH, SRRD, PPM1H, FKBP1A-SDCBP2, MIR3131, AP1S2, MIR589, ZNF668, PARP14, MINDY3, SLC1A4,
SHISAL1, IQSEC3, L1CAM, PLPBP, DPYSL4, IGF2BP2, CABLES2, RASGRP3, CDC42BPG, MED12L, METTL14, PBX2, DBNDD2, RPS26, LOC100130880, GRM2, LOC145474, RPS25, LINC02693, CLTB, RAB35, ASS1, SLC7A5, SH3GLB2, FGF9,
SAXO2, CDC42SE1, CAMTA2, MIR1288, OR8B12, VDAC3, TADA2A, ZNF843, SH2D5, EBI3, TRIM46, ZNF613, GPR6, CACNA2D1, STMN4, CGRRF1, MIR3189, GARIN2, CNN2, PFKFB4, GIT1, DMPK, NLRX1, TRIM47, GDF15,
BARHL1, FCGRT, ANKHD1-EIF4EBP3, APOO, TRMT1, FTSJ1, ISOC2, TCIRG1, MIR1249, FRS3, KIAA1328, CNTNAP1, PPP1R13L, CEP15, DNPH1, BAP1, FIMP1, SEMA4B, SERGEF, HEXIM1, SLC2A8, CDKN1B, RRBP1, TXNRD1, NIPA1,
SPEN-AS1, KCTD6, HECA, B4GALT5, RXRA, TRIM69, KLHL2, VEGFB, ZSWIM8, PTPRN2, CDK9, ARHGEF16, YBX2, MRPL58, SRXN1, AMER3, LOC200726, PLBD2, SRP54, ANGPT1, ANKAR, SPRING1, ATF5, MATN4, XKR4,
SCAI, TXNRD2, WSCD1, MOB4, ZNF37A, ASRGL1, USP18, SHMT1, STMN3, TFAP4, NDUFS5, TRAM1, CGB8, PTX3, EPHA2, MIR296, ORC3, PXK, SLC16A6, ZNF503, ADA, DIPK1B, COL6A4P1, OSCAR, PRRT3,
KDM4B, HIVEP1, EMILIN1, CTSS, FHIP2B, TAF1C, FLACC1, RAB36, DRD2, ITGA7, ROR1, IKZF2, ESYT1, RHOQ, MGRN1, DPF1, CSNK1G2, BLM, EML3, MAP1S, MAPK8IP1, NICOL1, DNLZ, NIBAN3, PKN1,
SCGN, SEC16A, ACVR2B, NFIX, INTS3, NECTIN1, ITGAE, TSPAN10, NEURL1, ANKRD20A4P, C1QBP, SYTL3, BCAS4, REST, ISG20, FA2H, RARS2, MELTF-AS1, PCYT1A, NOTUM, FBXO32, ADAM19, PROC, CNN1, CASKIN1,
PTEN, SPATC1, SPIN4, EVA1B, KHSRP, MRPL39, MAST3, LOC100126784, NDRG1, S100A2, KCNH4, MIR7-3HG, MESP1, GHR, FLVCR1, DHRS3, ZNHIT3, IL12A, COPS6, MIR1252, ARHGAP20, KHK, MIR4492, COBLL1, EXOG,
MCC, IL4R, HDGFL2, MADCAM1, NRBP1, WASL, CPT1C, RNFT2, ECHDC2, B3GNT9, DNMT3A, NLRP6, MPG, MIDN, ZNF581, SCAMP5, RILPL2, GPN1, TSKU, LOC647323, ARMC7, CASKIN2, RAB3C, POU4F3, LOC100287042,
MAPK8IP2, ELOVL2, GOLGA3, PLXNB2, NDUFA3, HEY2, WASHC2C, MLLT11, CYLD, LARP1, CDRT15P3, FOXJ3, TRPV4, ABRAXAS2, EIF2B4, LSM14A, CHPF, KLHL40, NACC1, PNPLA3, BDNF, DEF8, YAF2, GAS6, RDH5,
COX6C, HPS4, UCHL5, HPD, SLC20A2, PDZK1IP1, AHNAK2, CEND1, ZNF443, CDC25B, MGAT1, NDUFAB1, WFDC1, SYT11, TNC, FAM120A, FCRLB, CNOT6, ACBD5, SPIN1, PRELID2, GDNF, ZSCAN31, TSPAN14, LSM11,
TMEM120A, TLE1, TXLNB, CEMIP, ZDHHC14, DHRS12, ZBTB42, SLC46A3, POLR1G, FAM86FP, UPK2, MLEC, SULT2B1, ADCK5, MIR1253, PLCD1, NUF2, MIR4322, PPP1R9B, CTNNAL1, FEM1B, TPRKB, SEPTIN7P9, RPRM, NUDT18,
FAM86DP, ZNF606, MANEAL, GRK6, HEBP2, TOGARAM2, IL17D, ELAVL3, SAR1B, SYNJ2, ZNF580, GKAP1, MIR199A1, ATP6V1B2, ZCCHC3, GLIPR1L1, PIGB, TECR, RHCG, OSBPL10, VLDLR, CCDC6, CUL9, MIR4483, OGFOD1,
LOC729609, PUS1, CAPRIN1, FRY, NR6A1, MPRIP, ISCA1, GPHN, SLC67A1, TMEM82, MIF4GD, CMTM3, DIP2A, FAM24A, INMT, RGS5, SLC30A5, F11R, ANP32B, TMEM170B, SLC29A3, WWC3, LOXL1, SNAR-E, MTF2,
SYP, CPNE9, ARHGAP28, SPIN2B, RAB39B, TYW1, GHSR, HTR5A, MOB2, GFPT2, MGAT4B, ZCCHC2, HRH3, CHAT, RGS9, WWC2-AS2, SHFL, TUFT1, NUDT15, FBLL1, IFITM2, PBX3, SPTB, PACSIN3, USP35,
LDLRAP1, MIR4462, HINT3, NDUFB4, MEGF9, KHNYN, NPAS1, ATP9B, SH2B3, MAFK, AGK, CGB7, ITGA3, SSBP1, FAHD1, RUNDC3A, CACNG2, STRBP, NEK9, CAPN7, TCTN3, KCNH6, PLEC, ARHGEF1, AKAIN1,
GNAL, TPM4, MLLT1, YIPF1, RAB11FIP3, MIR4519, ARNT, SNPH, CLCF1, KPNA7, LOC729506, XKR7, BCS1L, PKNOX1, CNOT3, CACTIN, SLC44A1, RHEB, LHFPL4, GJD2, CATSPERZ, MYH11, NOP53, UBE2Q1, ALKBH5,
BEND6, CLVS1, TSC22D4, MICALL1, LOC728743, MRPS34, BCAR1, PIH1D1, NEK6, GRIN1, PCYOX1L, IZUMO4, TXNL4A, ANKHD1, ARRDC1, URB2, TCF3, MIA3, IL4I1, HSPA4L, ZBED1, PRKCD, NIPAL3, PNP, C1QA,
BSN-DT, RNF19A, VOPP1, CPT1A, LYSET, WDR43, SLC8A2, NCKAP1, GABBR2, CHMP6, SVIL, MAZ, MARCHF4, MRPS17, TAF6L, RPL36, ASB5, PIEZO1, GMCL1, TTYH3, ZYG11A, CTTNBP2NL, KLHDC4, PEX5L, KCNK12,
MIR4254, DNAAF5, MMP1, MCM2, ACSL6, LOC100129620, HEPACAM, COASY, TRAM2, ABR, SLC38A12, PLCXD1, BIRC3, PEG10, MIR3180-4, CALB2, IFITM3, ZNF582, ITPK1-AS1, PLA2G3, RILPL1, SPIRE2, TEDC1, ELF4, ACAD9,
CDA, STAU2, OSGIN1, ZNF554, HDAC7, TMEM198, RNF24, DHRSX, R3HDM4, GAB2, STARD3NL, SLC25A42, BRAF, MIR4441, CMTM2, TYMSOS, GCSH, ADRA1D, ZNF746, CPLX2, LINC02902, ARRB2, TDRD7, MT1E, RALGAPA1,
BNIP3, PHYHIPL, ZNF785, NEURL3, CCDC144CP, GALK1, MDM2, EPRS1, PMS2, C8G, SERPINB1, STX18, DAGLB, FAM131A, SLC35F1, SNX17, CCNDBP1, SCRN1, TTLL12, TMEM145, PLPPR5, GJA10, DISC1, UTP11, ROM1,
DDIT4, POLR2J4, LAPTM5, WHAMM, DAG1, VSTM2L, NTRK1, HAGH, ZHX2, ATE1, CARMN, CLUH, KIF22, CSF3, WASH2P, CPPED1, TGFB1I1, CLASRP, LRP12, PAXBP1-AS1, SPHK2, MARS1, TRPV3, MAP3K14, NDUFA6,
HTRA2, EDN2, ALDOA, ALG6, ARHGEF17, ANKRD34C, PDE4A, NFKBIL1, BSN, ABCC4, NACC2, CHD2, ZNF860, RALB, ABCA4, NHSL1-AS1, SPATA2, HSD17B14, ERBB3, FZD1, HJURP, ME2, RUFY3, UBE2O, NFAT5,
GK5, ASAP1, STARD4, NOMO3, DNAJB1, GSE1, CRKL, DNER, KXD1, LOC284080, SPRR1B, ADAMTSL4, FBLN2, NCOR2, PGBD2, MXRA7, MAFA, SCNN1D, ULK1, MIR3649, AP4M1, CSRNP1, ARAF, EVA1C, AP1M1,
PHLDB1, MAP7, BIK, NPEPPS, GLRX, COXFA4, MIR7-3, WWC2, SMARCC2, WDR70, PAK1, OLA1, ADAM23, UCN, RASGEF1B, SEC23B, NNMT, BLOC1S3, HES3, STEAP1B, BICD1, DBX1, C19orf73, CRELD1, KCNJ2,
ANKRD19P, CDC42EP1, RBPJ, DLX4, KCNB1, SSX2IP, MEIOB, MED30, LOXL4, ARV1, ZNF808, CASTOR1, BPNT1, ZCCHC18, PRRT2, TMEM54, ZRANB1, DOCK11, LOC729911, ZBED2, ACTR3B, TXNDC11, TTC9, IL15RA, TMEM161A,
TMEM229B, SIX5, IPPK, OGDHL, ANGPTL2, TINAGL1, ADHFE1, RXFP3, MIAT, PEX39, SRPK1, COX8A, TMEM205, SLC25A23, MAP3K3, DRAP1, SYNM, ZNF451, CUL2, FGF22, ECSIT, RAP2A, GNG4, ZNF205, PPM1D,
ZCCHC4, CCDC102B, CDK13, TP53I11, MAGI3, PRKAB1, ZNRF1, TNIP2, SNORD104, TENM4, ACAP3, MIR145, JUP, VGF, ANKRD53, SRP19, PTPN1, TRIM59, FXYD1, SLC25A39, CPS1, PPP6R1, HHEX, UBFD1

Gene set: RCOR1_IMR-90_hg19_1
